# FORETINIB

Organism: Homo sapiens
Source: Harmonizome dataset DGIdb Drug Targets 2026
Set type: drug
Association: protein-drug associations by data aggregation and curation
Measurement: association by data aggregation

Genes (15):
PTCH1 MET ROS1 TEK MST1R KDR FLT4 FLT1 NRAS FLT3 PDGFRA ABL1 PDGFRB KIT YES1

Link: https://dgidb.org/results?searchType=drug&searchTerms=FORETINIB
